Organism: Homo sapiens
Source: Enrichr library PFOCR Pathways 2023
Set type: genes read from a pathway figure of a published paper
Resource: https://pfocr.wikipathways.org/

Genes (16):
CIT, CS, CYP2E1, ENO1, ENO1B, FH, FLNB, GAPDH, GAPDH-PS15, GLS, HIF1A, MAL, PC, PCX, PDK3, PHGDH

Gene list: PMC7016711 F4
Study: PMC7016711
